Gene list: peptidoglycan recognition protein signaling pathway (GO:0061057)
Species: Drosophila melanogaster
Database: FlyEnrichr library GO Biological Process 2018
Set type: genes annotated to a Gene Ontology biological process

Genes (19):
Rel key Fadd Gbp1 Uev1A IKKbeta PGRP-LF PGRP-LE imd Npc2a Listericin Tab2 PGRP-LC Dredd Diap2 Charon Npc2e Tak1 ben
